QRICH2 (Homo sapiens): relations recorded in curated interaction databases

QRICH2 interacts with ASH2L (DIP) [PMID 23995757]; DDX39A (BioGRID) [PMID 32393512]; DISC1 (IntAct) [PMID 31413325]; DPY30 (DIP) [PMID 23995757]; EIPR1 (IntAct) [PMID 17353931]; GAPDH (IntAct/BioGRID) [PMID 17353931]; HCFC1 (DIP) [PMID 23995757]; HNRNPF (DIP) [PMID 23995757]; KHSRP (DIP) [PMID 23995757]; KMT2B (IntAct/DIP) [PMID 23995757]; MAGEB2 (IntAct) [PMID 17353931]; MAP1B (DIP) [PMID 23995757]; MEN1 (DIP) [PMID 23995757]; MPDU1 (IntAct/BioGRID) [PMID 17353931]; NUP98 (IntAct/BioGRID) [PMID 17353931]; PANK2 (IntAct/BioGRID) [PMID 17353931]; PSIP1 (DIP) [PMID 23995757]; RBBP5 (DIP) [PMID 23995757]; RNF123 (BioGRID) [PMID 29676528]; SNAI1 (IntAct/BioGRID) [PMID 17353931]; WDR5 (DIP) [PMID 23995757]; WDR77 (DIP) [PMID 23995757]; ZNRD2 (IntAct/BioGRID) [PMID 17353931].